Style
Homo sapiens, Enrichr library Jensen TISSUES

Set type: genes or proteins expressed in a tissue or cell type
Resource: http://tissues.jensenlab.org/

Genes (18):
- ACE (angiotensin I converting enzyme)
- ADIPOQ (adiponectin, C1Q and collagen domain containing)
- APOB (apolipoprotein B)
- ATP12A (ATPase H+/K+ transporting non-gastric alpha2 subunit)
- ATP4A (ATPase H+/K+ transporting subunit alpha)
- BSN (bassoon presynaptic cytomatrix protein)
- COG2 (component of oligomeric golgi complex 2)
- CRLF1 (cytokine receptor like factor 1)
- CRP (C-reactive protein)
- ERICD (E2F1-regulated inhibitor of cell death)
- INS (insulin)
- LEP (leptin)
- PIR (pirin)
- PPP1R3B (protein phosphatase 1 regulatory subunit 3B)
- PPP1R3C (protein phosphatase 1 regulatory subunit 3C)
- RHEX (regulator of hemoglobinization and erythroid cell expansion)
- RILPL1 (Rab interacting lysosomal protein like 1)
- RTN4 (reticulon 4)
